# Unspecified erythematous condition

Organism: Homo sapiens
Source: Enrichr library PheWeb 2019
Set type: genes mapped to variants associated with a trait
Resource: http://pheweb.sph.umich.edu/

Genes (16):
- CAPN13 (calpain 13)
- GALNT14 (polypeptide N-acetylgalactosaminyltransferase 14)
- HACE1 (HECT domain and ankyrin repeat containing E3 ubiquitin protein ligase 1)
- HOMER2 (homer scaffold protein 2)
- HRH1 (histamine receptor H1)
- KIF13A (kinesin family member 13A)
- MFHAS1 (multifunctional ROCO family signaling regulator 1)
- MON1B (MON1 vesicular trafficking associated B)
- MTCL2 (microtubule crosslinking factor 2)
- MTHFS (methenyltetrahydrofolate synthetase)
- NCAM2 (neural cell adhesion molecule 2)
- NDST4 (N-deacetylase and N-sulfotransferase 4)
- NEDD4L (NEDD4 like E3 ubiquitin protein ligase)
- NPY (neuropeptide Y)
- RORA (RAR related orphan receptor A)
- ZIM3 (zinc finger imprinted 3)
